# U031

Organism: Homo sapiens
Source: Harmonizome dataset COSMIC Cell Line Gene Mutation Profiles
Set type: cell line
Association: gene-cell line associations by mutation of gene in cell line
Measurement: gene mutation by data aggregation

Genes (265):
TCN2, SLC17A5, CYRIB, GRM5, MUC6, HIPK3, ADGRV1, SGO1, PIGQ, SMARCA4, EXOC3L1, STRIP2, RAB26, ANK3, SNX4, MCF2, PLCH1, HIF3A, IRF8, ZC3H12C, RAB11FIP5, MUC4, SLC46A1, LHB, SLC12A3,
EXD3, GTF2E1, TAS2R46, ZNF845, TRIO, DNASE2, B3GNT8, UBR4, SPTB, SLC16A4, GYPA, H2BC3, FBXO30, ZNF577, FABP6, PLCG1, ESCO1, CNTNAP5, MTCL1, LRRTM2, SPON1, PKP2, LAMTOR5, TMEM79, MAN2B2,
LPIN3, GPR158, ASTE1, SRSF11, DIAPH3, ARC, MPO, FNIP1, IGDCC4, HACL1, OR10X1, TNKS2, TLR6, TRHDE, CHAF1B, PPEF2, MTREX, KLHL9, PHACTR4, ACO2, ADAMTS9, NPY4R, SLAMF6, MMRN1, PROP1,
LRRC15, PRG4, EP400, RBM20, SP140, DLG5, EIPR1, PAX2, MIS18A, HDHD2, MGLL, COL18A1, SERPINB10, MAP3K13, DDX46, ZNF285, KLK8, MTOR, RSPO2, SNPH, ACTA2, SLC2A10, NDUFA2, USP3, PCDHGA1,
ADAM21, TPI1, CCDC144CP, HAUS4, DENND1A, RIDA, STK33, FBXW4, UBN1, DENND2A, ANKMY1, IL34, SEMA4A, SPRY1, ZXDC, RELN, JAK2, CDK18, TNFRSF11B, TMEM239, CDH1, NUBP1, OR52E4, DNAJB6, PCDHGC4,
ARL6IP4, IFNE, ERCC5, LMTK2, CREB3, NCOR2, UTRN, TNIP3, NPTX1, SEPTIN11, BMS1, LRP8, FAM135B, MGAT4C, DDX31, ANKRD30B, ANKRD30A, NAALADL1, NLRP6, USP25, MYH9, GDF5, PRAMEF12, SLC35E2A, GRM2,
ZNF609, TUBB8, CECR2, FBXO42, DSP, SGCB, COL5A3, KRT37, SLC35E2B, CEP135, SF1, UTP4, SGK1, CERS2, TTC39A, DOP1A, DSPP, MUC16, PDE7A, ZNF430, COL5A2, PITPNM2, FRG1, ABCA2, KLK7,
PRR14L, KMT2D, DDX6, TIMM44, ITGB2, FRG2C, MPND, CLMN, PROZ, DDI2, POMGNT1, DEAF1, ZNF248, UBFD1, SLC10A5, PTPRM, USP32, LMX1B, DNAI4, FHIP1A, ADGRF2P, SSR1, ZBTB5, OR6Q1, WDR37,
ZMYM1, ITPR1, PDE1C, ZNF730, OR10G7, GGTLC2, SLC26A9, PYGO2, PKD1L1, TMC3, SLX4, CDC42BPG, KRTAP5-7, CUL7, GSK3A, HAX1, ZSCAN5C, ZNF366, PDE4DIP, EHBP1, FLG, INTS6, KLHDC2, DENND4B, ELF3,
CSF1, CTNND2, MIDN, DOCK7, DIO3, SSNA1, PHETA1, MAST4, KIAA1671, SPAG17, TRERF1, RAB11FIP2, HECTD1, TXNDC2, CNTNAP1, NGFR, HS3ST6, CCDC82, SHROOM3, TAS2R31, CCBE1, DCHS2, RBM27, CSMD2, CRACR2B,
TEX14, EIF3K, NLRP13, RRM2B, APC, TAS1R3, PTHLH, PCDHGB6, CEP112, LAMB4, WARS1, SYNE1, GALNT7, HUWE1, HMCN1
